rhabdomere microvillus
Homo sapiens, Harmonizome dataset COMPARTMENTS Text-mining Protein Localization Evidence Scores

Thin cylindrical membrane-covered projection on the surface of a rhabdomere. (Gene Ontology, GO_0035996)

Set type: cellular component
Association: protein-cellular component associations from automated text-mining of biomedical literature
Measurement: association by text-mining

Genes (7):
ARRB1, AMPH, WAS, MYO5A, MSN, RHO, VCL
